naftidrofuryl
Homo sapiens, Probes & Drugs

Targets (13):
- CHRM1 (cholinergic receptor muscarinic 1): cellular pActivity 4.62
- CHRM2 (cholinergic receptor muscarinic 2): biochemical pActivity 6.7
- CYP3A4 (cytochrome P450 family 3 subfamily A member 4): biochemical pActivity 6.0
- DRD1 (dopamine receptor D1): biochemical pActivity 4.63
- DRD3 (dopamine receptor D3): biochemical pActivity 4.99
- FBXO3 (F-box protein 3): biochemical pActivity 4.78
- HTR2A (5-hydroxytryptamine receptor 2A): cellular pActivity 6.54
- KCNH2 (potassium voltage-gated channel subfamily H member 2): biochemical pActivity 5.16
- KDM4E (lysine demethylase 4E): biochemical pActivity 4.65
- KMT2A (lysine methyltransferase 2A): biochemical pActivity 5.15
- MEN1 (menin 1): biochemical pActivity 5.15
- OPRM1 (opioid receptor mu 1): biochemical pActivity 5.14
- SLC6A4 (solute carrier family 6 member 4): biochemical pActivity 4.55
